GO term: aromatic-L-amino-acid decarboxylase activity
Species: Canis lupus familiaris
Database: Gene Ontology annotations
Description: Catalysis of the reaction: L-amino acid + H+ = R-H + CO2.
Identifier: GO:0004058
Parent terms: is a carboxy-lyase activity
Aspect: molecular function
Evidence codes: IEA electronic annotation

Genes annotated directly (1):
- DDC (dopa decarboxylase): enables, IEA
